# inviable swollen elongated cell with enlarged nucleus

Organism: Schizosaccharomyces pombe
Source: PomBase single-locus phenotype annotations

A cell morphology phenotype in which a vegetative cell is inviable, is swollen, is elongated, and in which the nucleus is larger than normal. The cell contains one nucleus and no septum. In a swollen cell, both length and diameter may be greater than normal, although the cell is only considered elongated if the length:diameter ratio is also greater than normal.

Genes whose perturbation gives this phenotype (3):
- cdc13 (G2/M B-type cyclin Cdc13): cdc13delta (deletion, microscopy) PMID:23697806; cdc13delta (deletion, microscopy) PMID:8657126; cdc13delta (deletion, microscopy) PMID:10388806; 2 more
- cdc18 (MCM loader): cdc18+ (wild_type, Overexpression, microscopy) PMID:8521469; cdc18+ (wild_type, Overexpression, microscopy) PMID:8643672; cdc18deltaCDK1-5 (amino_acid_mutation, Overexpression, microscopy) PMID:9353247
- rum1 (CDK inhibitor Rum1): rum1-OP (other, Not assayed or wild type, microscopy) PMID:8121488

Further genes annotated to more specific terms (6):
ade5 ade7 ade8 ade10 ade6 ade4

Identifier: FYPO:0002083
Synonyms: inviable elongated cell with enlarged nucleus and increased cell volume; inviable swollen elongated mononucleate aseptate cell with enlarged nucleus; inviable swollen elongated vegetative cell with enlarged nucleus; lethal; swollen elongated cell with enlarged nucleus
Parent terms: is a inviable swollen elongated vegetative cell; is a swollen elongated cell with enlarged nucleus
Child terms with annotated genes: inviable swollen elongated cell with enlarged nucleus upon entry into stationary phase (6)
